GO term: dendritic spine development
Species: Rattus norvegicus
Database: Gene Ontology annotations
Description: The process whose specific outcome is the progression of the dendritic spine over time, from its formation to the mature structure. A dendritic spine is a protrusion from a dendrite and a specialized subcellular compartment involved in synaptic transmission.
Identifier: GO:0060996
Parent terms: is a anatomical structure development; part of dendrite development
Child terms with annotated genes: dendritic spine morphogenesis (21)
Aspect: biological process
Evidence codes: IDA direct assay; IEA electronic annotation; IGI genetic interaction; IMP mutant phenotype; ISO sequence orthology; ISS sequence or structural similarity

Genes annotated directly (11):
- Acsl4 (acyl-CoA synthetase long-chain family member 4): involved in, IMP PMID:19166906
- Camk2a (calcium/calmodulin-dependent protein kinase II alpha): involved in, ISS; ISO
- Cntnap2 (contactin associated protein 2): involved in, ISO
- Ephb1 (Eph receptor B1): acts upstream of or within, IGI with Nck2 PMID:17310244; IGI with Git1 PMID:17310244 | involved in, ISS; IEA; ISO
- Ephb2 (Eph receptor B2): involved in, IEA; ISO
- Ephb3 (Eph receptor B3): involved in, IEA; ISO
- Git1 (GIT ArfGAP 1): acts upstream of or within, IGI with Nck2 PMID:17310244; IGI with Ephb1 PMID:17310244
- Iqsec1 (IQ motif and Sec7 domain ArfGEF 1): involved in, ISO
- Nck2 (NCK adaptor protein 2): acts upstream of or within, IGI with Ephb1 PMID:17310244; IGI with Git1 PMID:17310244
- Slc12a5 (solute carrier family 12 member 5): involved in, IDA PMID:22345354; IEA; ISO
- Srgap2 (SLIT-ROBO Rho GTPase activating protein 2): involved in, ISS; IEA; ISO

Genes annotated directly: acts upstream of or within, ISO (14):
Ulk4, Uba6, Arf4, Ndp, Pak2, Pak1, Dscam, Pak4, Slc9a6, Arid1b, Dipk1c, Fmr1, Pak3, Spire1

Further genes annotated to more specific terms (17):
Shank1, Zfp365, Wnt7a, Cdc42, Ctnnd2, Hdac6, Prmt3, Wasl, Epha5, Dip2a, Dlg4, Dvl1, Shank3, Myo5b, Septin7, Dock10, Pten
